Organism: Rattus norvegicus
Source: miEAA, miRWalk GO mature

microRNAs (4):
rno-miR-133a-3p, rno-miR-133b-3p, rno-miR-34a-5p, rno-miR-30c-5p

microRNA set: GO0001502 cartilage condensation
